GO term: Atg8-family conjugating enzyme activity
Species: Dictyostelium discoideum
Database: Gene Ontology annotations
Description: Isoenergetic transfer of an Atg8 family modifier from one protein to a phosphatidylethanolamine or phosphatidylserine on a membrane, via the reaction X-Atg8 + Y = Y-Atg8 + X.
Identifier: GO:0141046
Synonyms: APG8 conjugating enzyme activity; Atg8-like conjugating activity
Parent terms: is a ubiquitin-like protein conjugating enzyme activity
Aspect: molecular function
Evidence codes: IBA biological aspect of ancestor

Genes annotated directly (1):
- atg3 (autophagy protein 3): enables, IBA
